Phenotype: Reduced muscle glycogen debrancher enzyme activity
Species: Homo sapiens
Database: Human Phenotype Ontology gene annotations
Description: Activity of the gycogen debrancher enzyme (GDE) in muscle tissue is below the lower limit of normal. GDE is a large monomeric protein with two catalytic activities: amylo-1,6-glucosidase (EC 3.2.1.33) and 4-alpha-glucanotransferase (EC 2.4.1.25).
Identifier: HP:6000616
Parent terms: is a Abnormal enzyme activity in muscle tissue

Genes with this phenotype in their diseases (1):
- AGL (amylo-alpha-1,6-glucosidase and 4-alpha-glucanotransferase): glycogen storage disease III (OMIM:232400, 4/4)
